Organism: Homo sapiens
Source: ChEA3 tissue library, colon
Content: genes co-expressed with the factor in samples of this tissue

Co-expressed genes (300):
SASS6, ANAPC1, UTP15, NAA25, RNF169, ATAD5, HEATR1, MSH6, BLM, ZZZ3, DCAF16, KNL1, WDR3, KICS2, BARD1, UTP20, NUP155, QTRT2, WDR43, TASOR2, MATR3, EXO1, AQR, SLX4IP, MIS18BP1,
RIF1, AFG2A, CEP295, AHCTF1, USP45, CHEK1, URB2, MPHOSPH9, FANCD2, NEDD1, G2E3, EEF1AKMT2, NOM1, E2F7, TAF2, DTL, MCM10, WDR12, SLF1, ZNF343, PHIP, CEP83, CAND1, LARS1, MAK16,
BCLAF1, GUF1, CENPF, ZNF451, THUMPD2, DDX18, TRPM7, PLK4, NAA15, POLR1B, CEP78, ARHGAP11A, TOPBP1, RBBP8, SUV39H2, ANGEL2, AUNIP, TRIM59, ZMYM1, PAPOLG, WDR36, HAUS6, COA1, RFC3, MTBP,
BRCA2, RPS6KB1, DEPDC1, PTPN4, KIF23, RNF8, CEP152, OTUD6B, MDN1, CIP2A, HNRNPR, PALB2, MGA, NEIL3, ORC1, KIF18A, EDRF1, MCM8, GIGYF2, FAF1, ASPM, XPO4, CEP97, ARID2, ESCO1,
NAA35, TLK2, SF3B3, ZKSCAN2, DDX55, CEP57L1, BRIP1, ZBTB35, ESCO2, ACACA, RBAK, SRSF10, CHML, KIAA1586, IFT56, FBXO45, HEATR6, RPRD1A, PRPF40A, ZGRF1, MCTS2, HSPA4L, EXOSC2, RBM15, ZNF695,
PDCD2, MCMBP, METTL16, SLF2, TICRR, RTKN2, PAXIP1, GSTCD, GINS1, DDX31, NCAPG, CENPE, RFWD3, WDR41, WRN, DCP2, TGDS, NOC3L, GNL3L, POLQ, ZNF620, CEP120, CCNJ, BDP1, RRP15,
ZNF398, RAD54B, TIPIN, NDUFAF5, NUP205, TAF1B, TTI1, TMPO, PARPBP, TRIM33, ZNF749, CTDSPL2, REST, ZNF678, ZC3H8, TRNT1, TMEM33, RO60, FIRRM, FANCM, MTF2, SP4, POLR1A, CENPL, TERF1,
ICE1, NAF1, SP3, ETAA1, POLR1F, GIN1, POLA1, HELZ, NUP43, PPAT, THAP5, CDC7, KRR1, INTS7, HELLS, ELP2, CENPC, KIAA0825, USP37, PDS5A, ZNF180, FAM133B, ZRANB3, SACS, IARS1,
TPR, LIN9, SKP2, CARNMT1, EARS2, CNOT7, PMS1, RAD1, TTF2, BBX, CDK5RAP2, ARL5A, ICE2, TDP1, ZNF639, NBN, LRRC58, ZNF8-ERVK3-1, RP11-296E7.1, ZNF121, BUB1B, THADA, FBXO5, TAF1A, NEU3,
TRA2B, U2SURP, FAM204A, SCAI, COA7, IPO11, IPO5, SART3, PHF6, POFUT3, WDR76, RNGTT, ZNF587B, FANCI, NUP160, RP11-210N13.1, ZNF280C, ATR, GMPS, CKAP2L, PSIP1, ANKRD61, TTC27, NUDT21, SEPTIN14P12,
SUZ12, C2orf69, ZNF805, GRPEL2, GTPBP4, POP1, NPAT, ZNF770, AEBP2, SCML2, GEMIN5, GPATCH2, DDX10, MRPS30, NUFIP2, ZNF484, PRKDC, TSR1, ZBTB6, CFAP97, ASCC3, THUMPD1, PMS2, CCDC66, NUP107,
RP11-777B9.1, ZNF699, MRPL3, CLOCK, SEH1L, DHX15, CCDC77, TUBGCP4, MAD2L1, ZNF624, ZCCHC4, MBLAC2, RICTOR, MCM4, HASPIN, KIF24, RBL1, NUF2, CEP128, PRIM1, BRCA1, ZBTB39, GPAM, ZNF721, PTCD2

Transcription factor: ZBTB24 (zinc finger and BTB domain containing 24)
